Organism: Rattus norvegicus
Source: Rat Genome Database disease ontology annotations
Evidence codes: ISO sequence orthology

Genes annotated directly (1):
- Pstpip1 (proline-serine-threonine phosphatase-interacting protein 1): ISO from ClinVar PMID:11971877

Disease: Hyperzincemia and Hypercalprotectinemia
Identifier: DOID:9002944
Parent terms: is a metal metabolism disorder
Child terms with annotated genes: autoinflammatory syndrome with cytopenia, hyperzincemia, and hypercalprotectinemia (1)
